# Ehlers-Danlos syndrome musculocontractural type 1

Organism: Mus musculus
Source: Alliance of Genome Resources disease annotations
Evidence codes: IEA electronic annotation; TAS traceable author statement

An Ehlers-Danlos syndrome that is characterized by distinctive craniofacial dysmorphism, congenital contractures of thumbs and fingers, clubfeet, severe kyphoscoliosis, muscular hypotonia, hyperextensible thin skin with easy bruisability and atrophic scarring, wrinkled palms, joint hypermobility, and ocular involvement and that has material basis in homozygous or compound heterozygous mutation in the CHST14 gene on chromosome 15q14.

Associated genes (1):
- Chst14 (carbohydrate sulfotransferase 14): implicated via orthology, IEA based on CHST14 (Hsa) | implicated, TAS (Chst14<em1Taok>) PMID:34850861; TAS (Chst14<tm1Lex>) PMID:34850861; TAS (Chst14<em2Taok>) PMID:34850861

Identifier: DOID:0080736
Synonyms: adducted thumb, clubfoot, and progressive joint and skin laxity syndrome; adducted thumb-clubfoot syndrome; adducted thumbs Dundar type; ATCS; CHST14-RELATED CONDITION; CHST14-RELATED DISORDERS
Parent terms: is a autosomal recessive disease; is a Ehlers-Danlos syndrome
